# negative regulation of chronic inflammatory response

Organism: Macaca mulatta
Source: Gene Ontology annotations
Aspect: biological process
Evidence codes: IEA electronic annotation

Any process that stops, prevents, or reduces the frequency, rate, or extent of a chronic inflammatory response.

Genes annotated directly (1):
- TNFAIP3 (TNF alpha induced protein 3): involved in, IEA

Identifier: GO:0002677
Synonyms: down regulation of chronic inflammatory response; down-regulation of chronic inflammatory response; downregulation of chronic inflammatory response
Parent terms: is a regulation of chronic inflammatory response; is a negative regulation of inflammatory response
Regulates: negatively regulates chronic inflammatory response
